Compound: N-3-oxo-dodecanoyl-L-Homoserine lactone
Species: Homo sapiens
Database: Probes & Drugs

Targets (4):
- AGRA: biochemical pActivity 5.22
- LASR: biochemical pActivity 7.83
- PHZR: biochemical pActivity 7.74
- PLAU (plasminogen activator, urokinase): inhibitor
